Disease: spermatogenic failure 27
Species: Homo sapiens
Database: GenCC gene-disease validity submissions
Identifier: MONDO:0054731

Genes (1):
- AK7 (adenylate kinase 7): limited (autosomal recessive, Ambry Genetics)
